RP11-315I20.1
Homo sapiens, miEAA, NPInter mature

microRNAs (2):
- hsa-miR-423-5p
- hsa-miR-296-3p
